# Sema3A PAK dependent Axon repulsion

Organism: Rattus norvegicus
Source: Reactome, Enrichment Map gene sets
Note: members projected from human orthologs

Genes (15):
- Sema3a (semaphorin 3A)
- Nrp1 (neuropilin 1)
- Plxna3 (plexin A3)
- Pak3 (p21 (RAC1) activated kinase 3)
- Limk1 (LIM domain kinase 1)
- Pak1 (p21 (RAC1) activated kinase 1)
- Rac1 (Rac family small GTPase 1)
- Plxna4 (plexin A4)
- Hsp90ab1 (heat shock protein 90 alpha family class B member 1)
- Pak2 (p21 (RAC1) activated kinase 2)
- Hsp90aa1 (heat shock protein 90 alpha family class A member 1)
- Plxna1 (plexin A1)
- Fyn (FYN proto-oncogene, Src family tyrosine kinase)
- Plxna2 (plexin A2)
- Fes (FES proto-oncogene, tyrosine kinase)

Identifier: R-RNO-399954.1
